Organism: Homo sapiens
Source: miEAA, miRTarBase mature

microRNAs (3):
hsa-miR-21-5p hsa-miR-200c-3p hsa-miR-335-5p

microRNA set: NTF3
